microRNA set: LAYN
Species: Homo sapiens
Database: miEAA, miRTarBase mature

microRNAs (10):
- hsa-miR-1303
- hsa-miR-3674
- hsa-miR-4423-5p
- hsa-miR-4732-5p
- hsa-miR-4781-3p
- hsa-miR-483-5p
- hsa-miR-6501-5p
- hsa-miR-6832-5p
- hsa-miR-6849-3p
- hsa-miR-744-3p
